Organism: Homo sapiens
Source: Enrichr library DisGeNET
Set type: genes associated with a disease
Resource: https://www.disgenet.org

Genes (10):
BDNF STAR CRHR1 TLR4 TLR2 GFAP SLC6A4 ESR1 S100A10 HPSE

Set: Depressive episode, unspecified
